microRNA set: presynaptic active zone (GO:0048786)
Species: Rattus norvegicus
Database: miEAA, GO Annotations indirect mature

microRNAs (9):
- rno-miR-150-5p
- rno-miR-195-5p
- rno-miR-23a-3p
- rno-miR-290
- rno-miR-327
- rno-miR-342-3p
- rno-miR-34a-5p
- rno-miR-500-3p
- rno-miR-7a-5p
